ZNF417
Homo sapiens, Harmonizome dataset JASPAR Predicted Human Transcription Factor Targets 2025

zinc finger protein 417.  (NCBI Entrez Gene Database, 147687)

Link: https://ncbi.nlm.nih.gov/gene/147687
Set type: transcription factor
Association: target gene-transcription factor associations predicted using known transcription factor binding site motifs
Measurement: association by computational motif search

Genes (2500):
H4C15, CT45A8, PTPRN2, PRCD, PRR20E, FAM174C, H3C7, CT45A7, ADCY8, KRTAP5-1, FAM171A1, ELF4, SLIT3, RAI2, LLGL1, LRRC4, ADCK5, RGPD3, RANBP9, ADRA2C, CTNND2, PPAN-P2RY11, CHD6, PSMA7, CT45A10,
ZNF653, GABPB1, PCDHA4, RORA, KRTAP5-7, FAM25G, TRPM5, USP48, SMURF1, ST20-MTHFS, PLXND1, NRG3, LIN9, JUND, SETBP1, CAMK1D, KANSL1, KRTAP4-11, CD99, PPP2R3B, TMEM271, ARPC5L, SCO2, FSTL4, ABCC4,
MCL1, ELOVL1, SERPINE2, SH3RF1, SHISA7, LGI2, CSNK1G2, RRP1B, SS18L1, ITM2C, MAP3K5, WDR53, LCORL, ADAMTS17, GSPT1, BCL11B, BRAF, JAG2, PXMP2, KRTAP5-4, TSPY10, IQUB, KCNQ1, GPRIN1, TNRC6C,
SH3KBP1, AK1, FAM110A, INHBB, LRRC26, CHSY1, STAU1, ALPK3, ZNF367, STK39, HECW2, KIF17, ATAD3A, HEBP1, FGFR1, RBPMS2, BEND7, LRP11, DDX51, NOC4L, XXYLT1, ANKRD44, PXDN, PPP2CA, RPL35,
SUMO2, TBC1D10A, SHROOM1, ING3, ADRB3, MGRN1, PDE7A, F3, SUGP2, PNPLA7, ILF3, TSPAN31, ZBTB24, PUSL1, RGS9BP, GNB4, CDKN1C, RAB32, PLPPR3, CPNE7, FGF4, HHEX, MSI1, RNF166, CTU2,
CAPN15, NMUR1, KIAA1549, HP1BP3, COLEC11, ELAVL1, CELSR1, RDX, GSC, FOXD2, PREX1, FAM47E-STBD1, SLTM, FZR1, ADGRB2, NAF1, PTGES2, STK4, DOK7, DIP2A, TLL2, VSX1, BOLA2B, STKLD1, RADIL,
EPB41L4B, UBE2O, SGSH, UNC5A, CHN1, RAVER2, ABCA2, GABBR2, JMJD4, KEAP1, KCNJ4, PROB1, MVD, DPF1, CERK, PDPK1, NLRP3, ARNT2, RNF208, ANKMY1, DNMT3A, TMEM121B, NPTXR, HDAC5, FBXL17,
FOSL2, IRF2BP2, MCUR1, RILPL1, MARCKSL1, MYZAP, THBD, PKDREJ, GPR27, MAFA, FGF3, ILKAP, CUX2, GRIK3, DUSP2, RIMS4, SLC22A23, RBM14-RBM4, KRTAP2-3, KRTAP2-2, KRTAP4-12, TTC9B, SRPK1, ABHD12, CDK5RAP2,
PTTG1IP, CERS1, WFDC3, DNTTIP1, PCDHGA5, BRD1, CDC25A, SLC6A4, BLTP3B, EIF4E3, GRK6, B4GALT5, ZNF654, UBQLN1, SETD3, TELO2, FBXO45, FNDC10, KCNB1, CA2, SOX18, TBC1D10B, CMTM4, OSTF1, NRTN,
MYL11, ETV6, WT1, ISM1, PPM1G, TGFA, EFS, CMPK2, CCDC74B, GBGT1, NAP1L1, BRD3, DOC2B, VPS16, GPR176, TM6SF1, SRSF12, HES6, UBTD2, MTCH1, TENM4, LMBR1, FOXD1, MAN1A2, HDAC4,
SPAG9, MYO5B, CTNNBIP1, NOTCH1, PROK2, BRF1, WTIP, GOLPH3, TMEM187, HCFC1, LYPD4, KRTAP5-2, DYDC1, MPP3, PDZD2, CPNE2, MBOAT7, CTAG1A, ERC2, TUT7, KDELR2, UNKL, IRX4, GPER1, GATA2,
GPR26, SAP25, TTC6, GRHL1, CEP104, MEGF11, TPGS1, PRICKLE1, SLC6A3, HRH3, METTL24, MIDN, ARMC6, UBE3A, HSPA9, MGAT4B, KYAT1, UNC13D, GAS7, DVL1, IGSF9B, MAP4K2, PRKCA, ZNFX1, AURKAIP1,
HSF1, BOP1, IL15RA, MAN2C1, CTSD, PPP6R1, KRTAP4-8, PRDM16, SAPCD2, BAMBI, RELL1, WEE2, SLC35D3, ELOVL2, DENND11, UBALD1, DUSP12, ZFTA, ITGA11, CRTAC1, NR2C2AP, CERS6, HES5, BARX1, VPS26C,
ENTREP2, NEUROG1, TMEM276, EIF3A, POLR1D, SCMH1, ABR, SNX25, PABPC4, DPY19L1, MAPK11, CLASP1, RHEB, ZFAND5, NECAB3, SHROOM2, CDK2AP1, PRPSAP1, MMAB, CEBPA, DBNDD1, CCDC71L, INTS1, FABP5, LRRC73,
LENG9, DFFB, FAM89A, TGFB1, KLF14, HERC1, PWWP2B, FZD9, FOXO6, NCOR2, BHLHE23, NETO2, IGFBPL1, HACD1, MCFD2, ASTN2, ZCCHC14, EMC8, ZNF521, LRRC14, SIAH2, AGO2, GIT1, PARD6G, SHB,
ADAMTS2, HABP4, TMEM229B, GUCY1A2, RECQL4, NFKBIA, B4GALT1, TDRP, MFHAS1, ADNP, NCS1, KIF5B, SALL3, EIF1AX, C1QL1, ASPNAT, MAP6D1, ELOB, KCNK12, UQCC5, CAMSAP1, GRIN3A, TMEM214, KRTAP4-3, KRTAP4-1,
KRTAP4-6, DISP3, GFER, ZC3H12B, ZC4H2, JSRP1, TUBB4B, PRDM10, PIM3, NOM1, ARIH2, STON2, DPEP3, FBXW4, SH3RF3, MCM7, CLPP, SLC7A1, RPS17, FASTK, CTSF, BRAT1, HEG1, SPICE1, DDX56,
MYO5C, ITGA2, SMIM39, IRS4, TRPV3, NMT2, USP32, KCNQ3, PIP5KL1, GPR137, ALOX5, NMRK1, EFNA5, KIF13B, ZNF497, WDR37, NDUFAB1, CCNK, NIPAL2, AGPAT3, DIDO1, EOGT, HNRNPAB, ZFPM1, SLC41A2,
CHRNA3, IGF2BP2, BCAR3, RSAD1, EEA1, TMC6, RRAGD, NECTIN4, FZD1, AK8, EHD2, CTHRC1, SPATA2L, PTGER3, ZBTB44, CRELD1, DOK6, USP22, NELFA, FGF8, SNX5, TMEM238, SEMA4D, IRX1, NME6,
PPP2R2D, NBPF10, ZNF423, ANKRD10, FOXL2, ARHGAP6, LHPP, CDIP1, FBN3, DENND5B, H1-10, ZIM2, TDRD10, CTNND1, PEG3, KIAA1191, WRAP73, TMEM11, RNASEH2A, SORCS1, MTMR10, RGS10, UNC79, SHE, BTBD7,
GBX2, RPP25, SCAMP5, RGS6, CHKA, IER5L, PSPC1, RTN4RL1, FBXO5, SORL1, POLE, NXN, RNF103-CHMP3, ADAMTS1, HTR7, KHDRBS3, HCN4, MYB, CT45A5, MIA3, EIF2A, GATD1, LRRC20, SDCCAG8, ZFAND4,
ZC3H7A, RNF213, NKX2-4, TMEM179B, ARHGAP22, SLC25A29, GFOD1, ZBTB2, RPH3AL, LPCAT1, MRPL20, SCARF2, ABCA3, ANKRD6, CDK3, PXK, RCOR1, DMRTC2, CCDC88C, NUDT14, ARMCX5-GPRASP2, SEC14L5, PIWIL1, KLK8, OLFM2,
CSTB, ARHGEF17, SFRP5, LY75-CD302, ZNF37A, SLC38A1, HOOK2, IRF2BP1, YJEFN3, TESMIN, ETF1, BCL2L1, SYCN, SLC7A5, FAM110C, EIF4G2, MNT, RNF186, HIC1, REPS1, MBOAT1, TMEM200C, MCOLN1, SRMS, ATP6V0C,
EVI5L, WDR25, MYO1E, SLC13A5, NPDC1, MUSK, CYP46A1, MGAT5B, PLXDC2, FGF22, XKR5, KLF4, KCNH6, SPESP1, SDHAF1, POLR2J3, CFAP97, TMEM68, TEX261, RCAN2, B3GAT1, PDE8B, HRK, EEF1AKMT4-ECE2, SYT2,
WIF1, LOXL4, PTPRS, RBMS1, MIPEP, DTNB, TRPV4, COL24A1, PLPP4, TMEM178B, LRRN2, SLC32A1, MMP11, SESTD1, SOCS4, APCDD1, RGL2, MEX3D, RIBC2, CDCA5, ZFPL1, FBXL16, CPLX1, SMC1B, WNT11,
BRD4, BICD2, TAPBP, TSTD1, CHMP4B, AKR7A3, SERINC5, PPP1R12C, WDR27, LATS2, CTDP1, AKR7L, SCYL3, PPP4R3A, DNAAF9, CNKSR3, CAMSAP3, P2RY8, NLN, DUSP7, PSMD13, FUOM, KLF3, PDE5A, FGF9,
CHDH, SIRT3, ATP9A, SERTAD1, HOXA5, NRIP1, WDR59, SLC30A4, PNMA6A, HCN2, SSBP2, ABHD15, SRGAP1, RANGRF, IFFO1, TPGS2, EXOSC6, SF1, ARRB2, UAP1L1, TMEM59L, TTC7B, ADORA2B, SMIM32, SEC61A2,
BCL6, PSMG1, ZNF598, AJAP1, NPW, DNER, TCP11L1, MAP1LC3B, PNPLA5, PANK4, NKX1-1, RRP7A, SEPTIN1, SNAP91, GSC2, MYO19, RPL7, ZXDC, EXOC6B, CLCN7, ARL17B, ANKRD34B, ZDHHC14, MCF2L2, CNTN4,
L3MBTL4, CHST1, TSPAN12, SLC25A37, INTS12, HELZ, AKR1B1, TRAPPC10, EP400, NR1H2, LSM14B, NIN, CFAP119, PARD3, HIPK2, STK10, RHBDF2, VPS37D, MAP4K1, PSCA, IRS2, SIRT6, ANKRD24, GAREM2, NKX6-2,
PPHLN1, YAF2, LMNB2, SEMA7A, USP34, NPTX2, ISY1-RAB43, BSN, BEND4, BRME1, PAXIP1, KLHDC2, TTC16, PTPN3, URGCP-MRPS24, TAF4, VPS9D1, CACNA2D3, SOBP, GRIK4, PGBD5, ZBTB34, MOGAT1, SOX8, PALM2AKAP2,
TPTEP2-CSNK1E, DOCK9, RASGEF1A, KCTD8, TCF3, PFKFB3, FA2H, DRC4, MAPK9, CYP27C1, PSMD2, ZNF704, ITPK1, PARP12, SALL1, ZNF385B, NATD1, ATG4B, THAP4, NPPC, QRICH2, SDK1, RAP2A, KLF16, C1QL2,
TMEM163, NKIRAS1, NCOA3, MCAT, F8A3, DESI2, GPR135, PROC, RIN3, CD24, ESYT2, THAP8, NUMBL, KLHL27, TMEM158, ATP6V1E2, CMC4, SOX21, MRPL38, METAP1, CNNM4, RETREG1, FAHD1, PIP4K2A, PFN1,
CAMK2N1, PITX1, MAX, YTHDF1, GRID1, INTS15, WDR70, FBXW7, POPDC1, THAP11, CRAMP1, NUDT16L1, HNRNPA2B1, VPS35, SLC9A7, TTLL6, TEX28, TKTL1, B3GALT6, CNTN3, CT45A1, TRIM62, MBNL3, HNRNPU, TNFRSF12A,
APRT, CCDC166, LDAH, PCSK7, ORAI1, RHOT2, GINS1, FAM162A, TRIM17, MAPK8IP1, CALHM1, SON, THOC2, OSBPL10, PIM2, INAFM1, KRI1, PDLIM7, IVNS1ABP, CNRIP1, INAFM2, SAXO3, NIPAL1, NFXL1, SGSM1,
FLRT1, ATP2C2, AKIRIN1, SMAP1, PEAK1, HMG20A, GDF7, KIAA2013, STK40, SYPL1, RTL5, DYNC2I2, SAFB, ADGRL1, IHH, ANXA11, CSGALNACT1, CDC34, PAH, SLC45A4, CLCN6, ZNF384, CCDC106, ZNHIT2, CMTM2,
FBXO3, TNFRSF13C, CKM, DNAAF11, RIPK2, MZT2A, MMD, NKD1, SLC22A17, STK26, CDKL4, EIF4E, CHERP, DBX2, RPS19, GIGYF1, VDAC2, ACER3, KCNH8, ENHO, MAP4K3, P4HA1, GGACT, POGZ, MLXIPL,
KANK2, RGPD1, QRFPR, GPR157, TSPAN14, MKNK2, FAHD2A, RMDN3, CYP26B1, KANK4, RNASE1, NOXO1, USP6, TNS1-AS1, TCEA2, LRRC34, KIF19, LRRIQ4, PCGF6, NXPH3, MAPK1, CCDC90B, DLX4, CHST15, TYSND1,
PRKD3, PLA2R1, MBOAT2, AZIN2, TBL3, SETD2, EPHB6, MYO1D, ZNF552, ANKHD1, PAPOLB, ZNF524, PFN4, CTBS, SOS2, MRPL12, SMAD2, PRELID1, STEAP1, MTA3, RAB24, NCBP1, KCNG3, TSTD2, CIMAP1B,
LPCAT4, DAGLA, RASA2, FGFR2, ANKHD1-EIF4EBP3, ZNF747, ZDHHC16, HSF2BP, PIK3CB, ZC3H12C, TMEM50B, RIMS2, TWIST2, GPRIN3, NKX2-5, HOXA13, FEZF2, IER3, PPP6C, WDR1, RPL8, F2R, IRX2, MADCAM1, CDK9,
FAM193B, CEP170, DNAH2, CLIP1, GRK2, RPRML, RAB40C, HSF5, PTBP3, IQSEC2, IRAK1, SSU72, SMIM1, NPTX1, FAM78B, NELFB, RNF130, C2CD3, YPEL3, SRRM3, RPP14, PDCD2L, HTD2, HSPA5, ANXA2R,
CCL24, SPNS1, POLR2I, KCNK6, ATP8B3, MZF1, P2RX1, HTATSF1, GPRASP2, SNX21, LZTR1, TINAGL1, MPZ, S100A9, LHCGR, FAM107A, PARVA, SH3D19, LONRF1, DCTD, SART1, FNIP1, SLC45A3, SHFL, ACTC1,
SMAD6, KISS1R, RGPD8, GNAT2, COA8, DAGLB, PLEKHM1, SGK3, SEMA5A, GBE1, STX1A, HPN, ENKD1, UQCRFS1, CATSPER1, KY, FAM50A, ZMYND19, LRRC38, SYNPO2L, CYP26C1, INCA1, EMC10, RHOXF2B, RAB4A-AS1,
MPDU1, RNASE12, MKRN2, MAST3, PPFIA3, FRMD5, ZNF174, NTN4, KCTD7, IWS1, SGO2, CD8B, FSIP2, LRATD1, UNC5B, TRIM4, ROM1, ALG11, PSAT1, NPIPA2, PIGM, PHF13, NAT16, PPP1R3E, LGALS1,
PNKD, XPNPEP1, PRR5, ATP2B4, PHTF2, NFYA, SKIL, CDT1, CAMK2N2, HAND1, CISD3, PEPD, SLC25A2, BEND6, CFAP418, FMC1-LUC7L2, FKBP11, HERC4, DNAJC17, MAN2A1, AMMECR1L, NPB, UCKL1, SLC33A1, ZCWPW1,
LSM14A, PTPRG, LMX1B, DCXR, GDPD5, DALRD3, SPTBN4, RAB8A, GNAZ, TMEM237, C1QL4, ZNF121, GOLM1, BBLN, NOTCH2NLB, RAB6A, IDI1, TMEM60, SMYD4, LYSMD4, PCIF1, CYP20A1, FAM81A, DHX35, PRR23C,
RBM15, ACP5, SLC25A4, ZMYM5, FEZF1, PAG1, GALNT11, AIFM2, AGMAT, PHKA2, HACL2, KDM2A, KRT8, HSF4, IRX3, EMC6, RNF5, RNF216, PHKA1, CIAO3, SLC60A2, NFYB, EPOR, RSAD2, SAP130,
MTG2, AFG3L2, ZNF318, ZNF641, CENPV, SPTB, SURF4, VCP, TLX3, DEGS2, TPT1, HTR1D, TMEM132D, NUTM2E, TIMP2, NEFH, NOP9, PLK5, DIRAS1, ASB13, ABCF1, LRRC8A, ADAMTS7, ENAH, MPPED2,
USP49, MELTF, MISP3, H2AC11, EPB41L3, CDH24, CRKL, PDGFA, RASEF, ANKRD30A, PPP4R1, DGKH, SLC30A7, KMT2B, NUDT5, SOX14, PEMT, PCLO, IRF2, CREB3L4, ESRP2, KAT6A, GRID2, RFLNA, MTSS2,
TMEM160, CLMN, KCTD12, HSPBP1, CDKN2AIP, ASAP1, ASAP3, CCM2, KCNC1, ARL10, KCNH1, MAP3K7, RBFOX2, SGTB, ZNF611, NAA10, AKIP1, GGNBP2, KLF13, SH3PXD2A, RPS6KC1, SIN3B, ARID4B, TMEM42, CFAP68,
PEDS1, LRRN1, GLIPR2, MPC1, ZFP41, RELN, EGR4, CEMIP, HOXD9, SFSWAP, ZMIZ1, PMEPA1, TRIM27, KIF11, DDX54, DENND6B, MCOLN3, PER3, GJB2, ZNF668, ATG9A, SORT1, TCF20, IDE, ZNF385D,
NEURL2, MAN1C1, SND1, NARS1, POLGARF, FBXL20, GTF3C5, GATAD2A, AASDH, MEPCE, MTCL2, FAM120C, MAPK15, CHRM4, IDH3G, SMIM8, DRAM1, KALRN, ARHGDIA, PRADC1, ZBTB20, GPR143, YBEY, LRP5, CSAD,
TBC1D20, FLNC, NALCN, MEF2D, CCBE1, METRNL, INO80D, MCM3AP, FAM20A, AQP5, PIH1D1, PCED1A, EPS15, FBXL12, NAPB, TMEM129, GFPT2, FAM171A2, FOXI3, MMD2, STX16, CRACD, HYCC1, ABLIM2, WBP2,
ITSN2, IL20RA, FLNA, ACAA2, AGRN, IGDCC4, CAPZB, PPP1R35, COPG2, DOCK3, ERN1, CD164, ALK, RNF157, RNASEH1, FAM78A, NSDHL, FYN, ZNF778, ZNF512B, HSD11B1L, MICOS13, WHRN, LNPEP, PREB,
CBX4, EXTL2, SOWAHC, BIN1, MOGS, EIF3K, RBM38, TUBG1, ADAMTSL5, NXPH4, TXNDC5, SYT10, GPX1, SLC66A2, SEPTIN10, ODAD2, HRURF, TRABD2B, PLEKHF1, SLC31A2, LHFPL3, RNF19B, MRPL40, WDR45B, SKP1,
RAD21, KCTD5, CHRDL2, TMEM223, STRN, FAM181B, GNG13, SYCP2, NHLRC1, HIVEP3, FOXK1, CCDC42, RPS2, DPP8, ELOVL5, RETREG3, ADAM11, TXNL1, HERC3, OTUB1, RAP1GAP, ACBD4, UBTD1, GFOD2, NETO1,
CHST8, SORBS1, BTG3, LDLR, NDUFA13, ASH1L, ZNF212, DLG5, MSTO1, CACNA2D2, PUS7, MRGBP, IFT54, BTBD18, TLN2, TACC3, UBE2Z, GPLD1, SLBP, CASP6, TSSK6, PLEKHA7, PRR15, POU2F1, NSMCE4A,
EHMT1, SLAIN2, PHLDA3, PRKACG, GRSF1, PPP1R3G, FANCD2OS, ANKH, DICER1, ATP8A1, MN1, LAMA1, FOXC1, RAB5IF, EXD3, IPMK, ENTPD5, TNFRSF21, ERCC2, SPOP, LTB4R, SMCO4, DGKI, EZH2, ANKRD11,
HECTD3, ZBTB46, PKDCC, CIDEB, MEX3A, PPIL4, CDKN2A, NOXA1, BBOF1, CYREN, TEAD1, GRB10, PLEKHH1, DNAAF3, TOR1B, MEF2A, PEAR1, FAABTP, PLEKHA2, TENT4A, EPHA6, SFMBT1, ARSD, ANKRD18B, SOX3,
NKX3-2, C1QL3, ZNF865, FIZ1, CREBBP, GAREM1, EEIG1, ITGA8, CAB39, VAV2, YWHAE, RASL11B, TBXA2R, PTGES3, ARFGEF3, NR2F6, EN1, ANK1, UGCG, KATNAL2, PLAUR, BLMH, GSG1L, RCAN1, DLGAP2,
FCHSD2, PIAS4, MMP17, LIMD2, DENND5A, OXR1, PGP, CLOCK, NALF1, INSYN1, RNF228, MARK3, EPS15L1, REV1, FSTL1, IPPK, CASK, CDYL2, DZIP1, CRYL1, CXXC1, COBL, NSMAF, E2F1, NUBP2,
GSE1, CDC42BPB, HAGH, DEXI, CTXN1, ERICH1, FRRS1L, UBR7, EFNB2, DDX27, AGTPBP1, GFRA3, TRIM65, CSRNP2, CD248, EMX2, KANK1, SMIM10L1, CDC25B, IQSEC1, FAXC, CENPB, PAQR9, FXN, VAX1,
PDCD2, ZNF554, IFT140, SULT4A1, ZYX, PHTF1, LRRC47, KRTAP4-5, KRTAP4-4, SLC35G1, OPN1MW3, TUBB, CHIT1, CENPVL1, PCDH20, SNRNP40, SH3GLB2, PYGB, SEL1L3, PTPRM, PRRT1B, RANGAP1, PRR14, MYBPC2, OAZ1,
RAI1, KIAA1671, TMEM185A, HSDL1, DNAAF1, DDX17, EEF1AKMT1, DNPH1, CNPY4, ACOT4, GPR155, BCDIN3D, LTN1, CXADR, ACTL10, UACA, EIF3G, CAB39L, FRG1, MESP1, NTF3, BACE2, CIMAP2, QPRT, LCMT1,
CALHM3, HGFAC, GBA2, ATP1B4, SRSF3, MMGT1, ATAD2B, DUSP9, PABPN1, PODN, TNNI2, ORC6, AP3B2, EEF2KMT, MAGEF1, PRDX3, RAPGEF2, DOCK7, SUSD6, INO80, MSRB1, FAM184B, CHAMP1, UBAP1, RIOX1,
IRAK4, PUS7L, NDUFS6, C1QTNF6, MRPL36, ZNF79, PPIC, GART, DERL3, RBM5, BMP8A, MCM9, GINS2, ODR4, NR4A1AS, GGPS1, FZD7, IBTK, INSM1, RNF122, EMILIN3, SAFB2, GARNL3, ELOF1, CDC20,
R3HDM2, KDM6A, TMEM151A, TMEM243, PPP1R9B, GTF3C2, PRKCZ, NCBP3, KNTC1, CGB1, WDR45, GALE, MRPS34, SSTR2, INPPL1, SRSF1, LCAT, SCRT2, ZNF417, ACTR3B, SMOX, CIAO1, JMJD1C, TMEM127, PRTG,
ZNF124, N4BP2L1, RSPH3, KIF21A, ZBTB35, CSNK2B, ZPBP2, SNX7, KCNG1, GCFC2, UBE2Q2, RWDD3, HBQ1, PAXX, C1QTNF12, DLGAP4, N4BP2L2, PFN3, HTR1F, LRPAP1, MTFMT, PICALM, CCDC92B, SSX2IP, LRRC37A3,
SRSF10, HDAC7, DNAH10, GXYLT1, NAT14, PELP1, BIRC2, TMEM25, FFAR2, TMEM229A, S1PR3, GTSF1, AMER1, DHRS12, FOS, SORCS3, CLPB, TNFRSF10B, RHOU, PRPF19, TRAF3, RBM39, UGGT2, DDX28, ZNF799,
RSPO4, SERGEF, GUSB, DUSP4, UBE4B, TLE7, CYRIB, STUM, IGSF3, MXI1, APPL1, TULP4, LOXL3, ATP8B2, ZNF518A, RFTN1, MRPL37, DUSP3, VPS13D, EPB41L5, FECH, LGMN, DHX40, FAM135B, PHF2,
KIAA0319L, CHMP2B, CCDC51, TM9SF3, EXOSC1, CDC42SE1, MAP2K4, CTPS2, TRMT61A, BAZ1B, TMA7, RAB15, GAS6, TAGLN2, ALKBH5, STARD7, DDTL, OTUD1, MYH3, ATP5MG, HROB, CCDC194, ZNF892, NUP210, MPV17L,
REV3L, ASTE1, TNS3, GDNF, BNIP3, PARP2, ZER1, STIL, GOLGA8M, RAP1GAP2, MAFG, COLGALT1, E2F8, RBMX2, ID2, MOCOS, PDS5A, TAFA5, POC1A, NBPF20, HOXA4, TECPR1, TMBIM4, ZNF785, FBXL3,
HLA-C, EPPK1, ARL4C, SLC25A23, CLASP2, WIZ, MED13, RCHY1, ELMO1, ARAP2, GGTLC1, KCNC4, NBPF15, SLC2A1, CNIH1, NDUFB10, ARVCF, WASHC1, GBA1, CHAF1A, TNS2, ORAI3, OGA, CHST3, UBE2J1,
ADCY5, UBE2G1, PEBP4, PRKD2, GAB3, NCAPG2, RASGEF1B, AIDA, CORIN, WAS, ACOT12, DNAJC1, SHC2, SGPP1, RNPS1, RNF217, REXO1, NHSL1, CPAMD8, SOCS3, SEPHS1, CHPF, LIN7B, SNX32, BRD9,
RABL6, MYLIP, ST8SIA6, ZNF260, MTDH, ARPC3, TRIP13, TBC1D24, TUBGCP3, SLC7A14, BORCS6, SLC22A31, CHST12, PARP1, IFT52, RBM15B, EPHB4, MAP2K3, B3GNT4, TFRC, DEDD, NAB2, PPME1, DNAJC30, BUD23,
TBKBP1, WWOX, CAMK2G, DDHD1, RNFT2, JMJD8, PURB, PPP5C, PBX4, CPSF1, CTTNBP2, NR3C2, TIMM10, STK24, DGCR6L, HPSE, SPRING1, ZNF57, SCNN1G, SBNO1, SLFN13, CLK3, NPC1L1, ZNF469, DHX34,
CZIB, MXRA8, EIF3L, PADI1, GUCA2A, KLKB1, IRF7, GOLT1A, TRPV6, DCAF8L1, GPR78, PARVG, SOHLH1, PTPN12, PCDH10, SNX20, R3HCC1, RASSF1, P4HA2, RCOR2, ASMT, APPL2, MDFIC, RTL6, WDR43,
ASCL1, DGKK, PRSS36, HLF, PLCB2, ARL8A, ATP5F1E, RNF123, TMEM134, DOHH, CALML6, CCDC74A, TMEM210, SSH3, CD164L2, SLC6A18, TNNC2, GFUS, TMEM250, SLC49A3, SIPA1L2, COL22A1, TMC4, NKTR, HYKK,
GSTM3, WIPF1, SLC8B1, HS3ST3A1, PUS1, EEF2K, CENPS-CORT, RNFT1, COA1, CYB561, ZSCAN32, NPC1, MAP4, GPRIN2, WNT7A, BEGAIN, SPOCD1, PRKCB, TTC13, SCRN2, SCT, NDFIP2, CPZ, SPEG, COX18,
ARV1, FHOD1, TTYH3, FERMT1, MPPE1, GFRA4, NKX2-2, SNX22, MMS19, DNASE1L1, ZGPAT, ECE1, SIGMAR1, PLEKHH2, ISCU, COA4, MORF4L2, METAP2, DST, ZNF362, ANXA8L1, PKM, GABRG3, OTX1, DLL4,
MOGAT2, NANOS2, DNAJC5, SLURP2, DLGAP1, ALOX12B, CRYZL1, TRPT1, NT5DC2, DROSHA, AQP12A, CGB7, SPATA1, ZSCAN12, ACOXL, PIK3R1, ANKRD9, ATP2A3, TPM4, CRIM1, EML3, FOLR3, SQSTM1, TOMM34, TMEM179,
BAK1, ANO9, GNG14, TSR3, KPNA1, ZMYND12, PPCS, DDX4, TESK2, ZBED3, CTRB2, CREB1, TBC1D22A, SUSD2, CSE1L, D2HGDH, MED15, RPLP2, PRSS41, CUTA, ERI3, ARHGAP8, PTP4A3, NTHL1, WARS1,
MINDY3, FDX2, LYSET, FOXN1, ZNF416, TXN2, KCNK9, TRIP6, BMP2K, JUP, SLC10A3, PAM16, EML4, HPCAL4, TRIO, CXCL16, HOXA11, CDH23, FBXO33, NFATC2IP, FEV, KCNH3, PRPF40A, INIP, DRAP1,
SYNJ2, ISOC1, GJB6, EEPD1, RHBDD3, CHST14, PRDM5, ZNF736, RGPD6, NDST2, GOLGA3, NFIL3, CLSTN1, CNGA1, SCAMP2, CASZ1, MTCH2, RNF126, PTGR1, IFNL4, NPHS1, DNAJB14, ADM2, ZNF407, BOD1L1,
SP7, CACNA1B, KCNB2, SOX11, ADCYAP1R1, PTMA, ZBTB14, TNFRSF18, COG5, CHEK2, DUS4L-BCAP29, SPMAP1, ATP7B, KCTD15, MYCBP2, ACY1, TMBIM1, CGB2, FRAT1, IER3IP1, SV2C, ABHD17B, RASGEF1C, SLC27A4, PIK3C2B,
SPTLC2, HOXD13, RANBP17, AXIN2, ADAMTS16, GALT, DHRS1, SCAI, MTCL1, B3GNT8, LGR4, LEFTY1, UBE2H, SLC39A4, AFAP1, RAB11FIP3, PGF, LZTS1, NALF2, IQANK1, ZNF418, AGAP1, YWHAG, LEPROT, OTC,
ULK2, GRB14, TBCEL, RNF141, NFX1, MNX1, ZNF564, SPPL2A, BMP1, TTC3, SBF1, TBC1D5, MTHFR, PIGP, TGFBRAP1, RSPO1, PDZD4, WNT3A, CX3CL1, DHDH, ADA, AKAP17A, PSAPL1, PSMC3IP, RPL7L1,
CSK, ZNF600, TCERG1L, TAMALIN, SRARP, LINC02854, RPL12, GRID2IP, GLDC, CD58, ENTPD3, NPTN, MKRN1, LHFPL5, TMEM132E, TMEM102, ANKRD62, EIF4E2, ACSM5, ANXA3, GTF2A2, NRG4, FAM199X, CTAG2, LTBR,
PRSS27, SLC44A1, LRSAM1, CD63, VPS26B, PARP14, IGF2BP3, CCT4, EP300, NUDT8, LNX2, ZNF746, COL1A1, ICOSLG, SETDB1, C1QTNF5, PPM1F, ITPRIP, GPR83, ALDH9A1, NBPF11, COMMD1, CEP170B, DENND2B, LARGE2,
MINDY4, ATP5MC2, TMEM266, PEDS1-UBE2V1, SPDYE10, TMDD1, COXFA4, ENO3, SLC38A8, MTX1, UBAC1, EPHA1, IL9R, CHCHD10, FAM163A, AQP6, TMCC3, CCDC57, DIABLO, CSPG4, TSPAN32, BLVRB, AGPAT1, AZU1, GNB3,
ZNF646, SESN1, GALP, FLT4, DEAF1, NPIPA8, ZNF618, USP54, ANKZF1, CCT7, HADHA, DPEP2, TRIM36, SLC26A6, GOLGA2, HLX, PET117, NDUFS7, LRFN4, PLCXD1, RC3H1, ZNF280B, ARF1, PAK4, CEP57L1,
TEX2, CARM1, ACTL6B, CADM1, MICOS10, GAMT, LHX3, CPXM1, PPP1R14B, IFITM5, TMED1, MCAM, ESYT1, ZC3H10, KRTAP5-11, DACT3, FUT9, PAFAH1B1, PDGFB, SLX1A, SLX1B, TMEM215, CAND2, AIRE, ENGASE,
RUVBL1, NOA1, KCNE5, HORMAD1, TSG101, UMPS, PHRF1, POLR2B, ATRIP, FKBPL, B3GLCT, TMEM270, RNFT1-DT, KRTAP1-1, ADSL, USP6NL, PINX1, RABAC1, ENTPD7, KIF21B, BRD7, ZHX1, PRSS50, FAM53B, NEDD4L,
TMEM221, SNAI3, GAD2, INTS6, ITGB1BP1, LRRC58, LAMC1, FOXA2, MIIP, U2AF2, RBBP7, CLDN6, CDK5R2, PTCHD1, RBM42, RIPK4, OSGEPL1, STIM2, PSMG3, RPS29, KIAA1328, TMEM65, NGB, RUFY2, MSL3,
PIAS3, CDK17, TBC1D4, ROGDI, OSBPL8, CYP2E1, COL4A3, TNFSF12-TNFSF13, PPIL2, LRR1, TCF25, KCNQ2, SUDS3, EFNB3, CPEB2, PHACTR2, ZBTB7B, TMEM256, SLC38A2, DSC3, TCIRG1, MTIF3, TMEM201, DGCR8, GCH1,
EBF3, DACT2, SAMHD1, DNAJC25, STARD9, GALNT12, AGBL4, AGPAT2, PITX3, LARP4B, ZFP36L2, BHMT2, DNAJC25-GNG10, NEUROG3, SMIM10L2B, LAMC3, NUAK2, ZNF853, AKAP5, CETN2, SNRPC, ELAVL4, LRFN2, CMTM7, ARHGAP4,
TFEB, TMEM116, DDX3X, ADRB1, HEYL, USP3, LRATD2, INSYN2A, BLTP3A, PPP3CA, LIF, GSTZ1, LGALS12, NID1, TEAD4, FDFT1, GPBP1, PLBD1, ZNF7, ARHGAP20, B4GALT4, B4GALT7, CPTP, SLC25A24, DUS1L,
PPP1R7, MKI67, ALDH16A1, FAM221A, RALGAPA2, RFK, WDR81, ZNF329, KLF11, MEX3B, THOC1, SPRY2, AK7, PI4KA, INTS11, SGSM3, RAB6B, RBPJL, GPC4, SLC4A7, AP5B1, AP5Z1, PTDSS2, WNT7B, BECN2,
SIGIRR, RNASE11, ZNF787, PHLDA2, CUEDC1, SOWAHD, AP1S3, TSEN34, TFDP2, COMMD3-BMI1, TXNDC16, GNAQ, LEMD2, LONRF2, NUDT19, ZBTB39, LIPT2, SIRT2, IDH2, CLTB, EEF2, SLC35D2, CUL7, SIM2, PPIL6,
NINL, CFAP46, ADI1, NCAPD3, ABHD14B, VDAC1, ALDOB, CEP43, ENTREP3, ABTB3, ZFTRAF1, RAB3GAP2, ADRA2A, ZBTB7C, ADAM10, MEIS3, PDXK, KLHL11, RYK, UBL4A, RSF1, GALNS, AAMDC, KIAA1549L, RGS19,
AKIRIN2, TMEM259, CNBD2, GNB2, UROS, POPDC3, CACNB2, SLC2A13, OPRL1, NUDT1, CPT1B, DPAGT1, TP73, ZNF740, CYB5R3, BAD, KLF10, MRPL30, SOCS6, ZNF606, RPL10L, MRM2, TEDC2, MARCHF3, SLC60A1
